microRNA set: negative regulation of sodium:proton antiporter activity (GO:0032416)
Species: Mus musculus
Database: miEAA, GO Annotations indirect mature

microRNAs (2):
- mmu-let-7d-5p
- mmu-miR-124-3p
